Gene list: COV362 OVARY
Species: Homo sapiens
Database: Enrichr library Cancer Cell Line Encyclopedia
Set type: genes highly expressed in a cancer cell line relative to other lines
Resource: https://portals.broadinstitute.org/ccle/home

Genes (134):
MARCHF1, ACP4, ACTC1, ADAMTSL3, ADIG, AQP7, ATP6V1G3, B3GAT1-DT, BPIFA2, C10orf53, C14orf180, C9orf50, CAPS2, CCL13, CCL27, CCN6, CDH20, CDH5, CDH6, CFAP100, CHRDL1, CLDN16, DHRS7C, DOK5, DSPP,
EMX2, EMX2OS, ENPP7, EXD3, FABP3, FAM107A, FAM170A, FAM20A, FGF18, FOXS1, FUT5, GABRB1, GALNT9, GARIN4, GAS6-DT, GAS8-AS1, GLP1R, GOT1L1, IFNA6, IGLON5, IL25, KAAG1, KCNC3, KIF20B, KIF9-AS1,
KLF17, KPNA2, LILRA4, LILRB3, LILRB5, LOC100129098, LOC100505659, LOC100505928, LOC100506414, LOC100506418, LOC100506425, LOC100506553, LOC100506642, LOC100506790, LOC100507146, LOC100507392, LOC100507419, LOC100652798, LOC100652965, LOC126536, LOC127841, LOC221122, LOC402160, LRTM2, LTN1,
MAGI1-IT1, MAL, MAP1LC3C, MEOX1, MKRN7P, MKX, MYADML2, NAF1, NLGN4X, NOX4, NPR1, NXPH2, OR2F2, OR4D1, PARD3B, PATE1, PDE6B, PNOC, POU3F4, PRB1, PRR29, PWRN1, RAI2, RARRES2, RCAN2,
RFK, RNLS, S100A5, SCNN1A, SCT, SEMG2, SERPINB9P1, SERTM1, SHISA3, SLC16A8, SLC26A1, SLC66A1LP, SLC6A11, SMR3B, SNORD8, SORCS2, SOX17, SPAG8, SPON1, STRA6, TAC4, TACR1, TEX13A, TEX35, TMA16,
TMC1, TMEM239, TMEM65, TSPEAR-AS1, TTLL11, WNT7A, WWC2-AS2, WWTR1-AS1, XAGE3
